# Breast HCC-2218 PDB:200004 HCC2218 R1-1

Organism: Homo sapiens
Source: Enrichr library ProteomicsDB 2020
Set type: proteins with high abundance in a cell line or tissue by mass spectrometry
Resource: https://www.proteomicsdb.org/

Genes (444):
ABCC5, ABCG1, ABHD14B, ABHD5, ACADSB, ACBD3, ACSF2, ACTBL2, ACTR6, ADAT1, ADCK1, ADI1, ADISSP, AFF1, AGAP2, AGK, AHCY, AHDC1, AIMP1, ALAD, ALG6, ALKBH8, ANKRD40, ANKRD44, ANXA9,
AP1M2, AP3M1, AP4M1, ARF1, ARF6, ARFRP1, ARHGAP39, ASRGL1, ATOX1, ATP5F1A, ATP5MF, ATP5PO, ATP6AP1, ATP6AP2, ATP6V0D2, ATP9A, B3GNT2, B4GALT1, B4GALT4, BARD1, BCAS1, BCOR, BLTP2, BLTP3B, BPI,
BPNT2, BRIP1, BRIX1, BSCL2, CA12, CAB39L, CADPS2, CALML5, CASKIN2, CASZ1, CBFA2T2, CCDC134, CD276, CDC42BPG, CEACAM5, CEACAM6, CELSR2, CERS2, CHD7, CIRBP, CISD2, CLIC3, CLN3, CLNS1A, CNIH4,
COPA, COPS5, COQ6, CORO1B, CPNE3, CPT1A, CRAT, CRTC1, CRTC2, CSE1L, CSNK1A1, CSNK1G3, CSPP1, CYB561, CYB5R1, CYC1, CYCS, CYP1B1, DAG1, DAP3, DCP1B, DCTPP1, DCXR, DDOST, DECR2,
DERL1, DHRS13, DIS3L, DMD, DNAH10, DNAJA3, DOP1B, DTWD2, EBP, EEF1D, EFHD1, EIF3F, EIF6, ELAPOR1, ELOVL7, EPC1, EPN3, ERBB2, ERBB3, ERCC6, ERH, ERP29, ESPN, ETFB, EVI5,
EXOC3L4, FAAP100, FAM8A1, FANCG, FASN, FBL, FBLL1, FBXO11, FCER1G, FDXR, FLAD1, FLG2, FOXP1, FPGT, FRMD4A, FURIN, GALNT3, GALNT6, GET3, GFUS, GLB1, GLRX2, GPD1L, GPRC5A, GPRC5C,
GRB7, GSPT1, GSTT1, GSTZ1, GTF2IRD1, HACL2, HID1, HIGD2A, HIKESHI, HMG20B, HMGB3, HNRNPAB, HS1BP3, HSCB, HSP90AA4P, HSP90AB4P, HSPB8, IARS2, IDH2, IFITM3, IGSF3, ILF2, INPP4B, IRS1, ISOC1,
ITGB8, JUP, KDM6A, KIF1A, KLC3, KLHDC2, KRT80, LARP6, LATS1, LLGL2, LLPH, LMAN2, LMTK2, LRRC59, LRRC8E, LSM3, LXN, LYST, MACC1, MACROH2A1, MAL2, MAN1B1, MANSC1, MB, MCCC2,
MCTS1, MED9, MIF, MLPH, MLX, MLXIP, MLYCD, MOCS2, MOCS3, MON1B, MRPL12, MRPL15, MRPL24, MRPL4, MRPL49, MRPS7, MSRB2, MT-ATP6, MT-CO2, MTO1, MUC1, MYADM, MYG1, MYO5C, NARS1,
NAXE, NDEL1, NDUFA8, NDUFB10, NDUFB9, NDUFV3, NEBL, NFYC, NHERF1, NHLRC2, NIPSNAP1, NMD3, NOCT, NOTCH2, NPEPPS, NPM3, NRP1, ODR4, OLA1, OPLAH, OSBPL2, OSTC, PABPN1, PATJ, PCBD2,
PCCA, PEX13, PFDN2, PFN1, PGRMC1, PGRMC2, PHB2, PHF12, PHF21A, PHLDA3, PI4KB, PICK1, PKP3, PLXNA2, PNP, POLI, POLRMT, POP4, PPA2, PPP1R13L, PPT1, PRDX5, PRODH, PROM2, PRPS2,
PRRC1, PRSS3, PSMA3, PSMB1, PSMB2, PSMB3, PSMB5, PSMB6, PSMD5, PYCR1, PYCR2, PYGM, QSOX1, RAB14, RAB25, RAB29, RAB3A, RAC1, RALB, RANBP10, RBM3, RBM47, RBMS1, REEP3, REEP5,
REST, RFK, RGL2, RMND1, RNPS1, ROMO1, RPL11, RPL14, RPL18A, RPL22, RPL23, RPL24, RPL27A, RPL37A, RPL4, RPL7A, RPP25L, RPP30, RPP38, RPP40, RPS16, RPS2, RPS24, RPS29, RPS3,
RPS6KB1, RPSA, RUSC1, S100A13, S100A14, S100A16, SACK1B, SACK1H, SCAMP1, SCAMP3, SCCPDH, SDF2, SDF2L1, SDSL, SEC16A, SENP6, SERPINB7, SGSM3, SH3BP5, SHROOM2, SIK2, SLC25A1, SLC25A16, SLC25A24, SLC25A29,
SLC25A3, SLC25A5, SLC30A6, SLC31A1, SLC35A2, SLC35E1, SLC44A2, SLC5A6, SLC67A1, SLC7A2, SLIRP, SMYD3, SNRPD1, SNU13, SNX14, SPATA20, SPTBN2, SREBF2, SRM, SRXN1, SSH3, ST3GAL1, STARD13, STARD3, STUB1,
STX5, SUB1, SULF2, SULT2B1, SURF2, SYNGR1, SYPL1, SYTL2, TACO1, TAOK3, TBX3, TCHH, TEX2, TIMM22, TJP3, TLR7, TM9SF2, TMBIM6, TMED7, TMEM132A, TMEM205, TMEM62, TMEM65, TNK1, TNRC18,
TNRC6A, TNRC6C, TOMM40, TOMM40L, TOMM70, TOR1B, TPBG, TPCN1, TPD52L2, TPI1, TPRN, TRERF1, TRIM4, TRPM4, TSPYL2, TTC17, TTC21B, TUBAL3, TUBB4A, TUBB4B, TYSND1, U2AF2, UBAC1, UBE2L3, UBE2V1,
UBE2Z, UFM1, UFSP2, UNG, UQCRC2, USP32, USP40, USP8, UVSSA, VDAC1, VDAC2, WRN, WWOX, XRN1, YIPF3, YTHDF3, ZBTB2, ZDHHC13, ZNF48
